Organism: Homo sapiens
Source: DSigDB
Evidence: PubChem bioassay activity

Targets (3):
- AVPR1A (arginine vasopressin receptor 1A)
- AR (androgen receptor): Potency 29.8493 uM
- NR3C1 (nuclear receptor subfamily 3 group C member 1): Potency 21.3138 uM; Ratio Potency (uM) 23.0141 uM

Compound: Mecillinam
